Gene set: GOBP_NATURAL_KILLER_CELL_ACTIVATION
Species: Mus musculus
Database: MSigDB 2026.2.Mm, GO biological process
Description: natural killer cell activation
Exact source: GO:0030101

Members (109):
- Ap1g1 (adaptor protein complex AP-1, gamma 1 subunit)
- Axl (AXL receptor tyrosine kinase)
- Bag6 (BCL2-associated athanogene 6)
- Bloc1s3 (biogenesis of lysosomal organelles complex-1, subunit 3)
- Bloc1s6 (biogenesis of lysosomal organelles complex-1, subunit 6, pallidin)
- Cd160 (CD160 antigen)
- Cd2 (CD2 antigen)
- Cd244a (CD244 molecule A)
- Cd48 (CD48 antigen)
- Clec12a (C-type lectin domain family 12, member a)
- Clnk (cytokine-dependent hematopoietic cell linker)
- Coro1a (coronin, actin binding protein 1A)
- Dcaf15 (DDB1 and CUL4 associated factor 15)
- Elf4 (E74 like ETS transcription factor 4)
- Emp2 (epithelial membrane protein 2)
- Fcgr4 (Fc receptor, IgG, low affinity IV)
- Fgr (FGR proto-oncogene, Src family tyrosine kinase)
- Flt3l (FMS-like tyrosine kinase 3 ligand)
- Fyn (Fyn proto-oncogene, Src family tyrosine kinase)
- Gas6 (growth arrest specific 6)
- Gm13271 (predicted gene 13271)
- Gm13275 (predicted gene 13275)
- Gm13276 (predicted gene 13276)
- Gm13283 (predicted gene 13283)
- Havcr2 (hepatitis A virus cellular receptor 2)
- Hectd1 (HECT domain E3 ubiquitin protein ligase 1)
- Hps1 (HPS1, biogenesis of lysosomal organelles complex 3 subunit 1)
- Id2 (inhibitor of DNA binding 2)
- Ifna1 (interferon alpha 1)
- Ifna11 (interferon alpha 11)
- Ifna12 (interferon alpha 12)
- Ifna13 (interferon alpha 13)
- Ifna14 (interferon alpha 14)
- Ifna15 (interferon alpha 15)
- Ifna16 (interferon alpha 16)
- Ifna2 (interferon alpha 2)
- Ifna4 (interferon alpha 4)
- Ifna5 (interferon alpha 5)
- Ifna6 (interferon alpha 6)
- Ifna7 (interferon alpha 7)
- Ifna9 (interferon alpha 9)
- Ifnab (interferon alpha B)
- Ifnb1 (interferon beta 1, fibroblast)
- Ifne (interferon epsilon)
- Ifnk (interferon kappa)
- Ikzf1 (IKAROS family zinc finger 1)
- Il11ra1 (interleukin 11 receptor subunit alpha 1)
- Il12a (interleukin 12a)
- Il12b (interleukin 12b)
- Il12rb1 (interleukin 12 receptor, beta 1)
- Il12rb2 (interleukin 12 receptor, beta 2)
- Il15 (interleukin 15)
- Il15ra (interleukin 15 receptor, alpha chain)
- Il18 (interleukin 18)
- Il18r1 (interleukin 18 receptor 1)
- Il21 (interleukin 21)
- Il23a (interleukin 23, alpha subunit p19)
- Irf1 (interferon regulatory factor 1)
- Jak2 (Janus kinase 2)
- Kat7 (K(lysine) acetyltransferase 7)
- Kctd9 (potassium channel tetramerisation domain containing 9)
- Klrb1c (killer cell lectin-like receptor subfamily B member 1C)
- Klrd1 (killer cell lectin-like receptor, subfamily D, member 1)
- Klre1 (killer cell lectin-like receptor family E member 1)
- Klrk1 (killer cell lectin-like receptor subfamily K, member 1)
- Lamp1 (lysosomal-associated membrane protein 1)
- Lep (leptin)
- Lgals9 (lectin, galactose binding, soluble 9)
- Lilrb4a (leukocyte immunoglobulin-like receptor, subfamily B, member 4A)
- Lyst (lysosomal trafficking regulator)
- Mertk (MER proto-oncogene tyrosine kinase)
- Nfil3 (nuclear factor, interleukin 3, regulated)
- Nfkbiz (nuclear factor of kappa light polypeptide gene enhancer in B cells inhibitor, zeta)
- Nkg7 (natural killer cell group 7 sequence)
- Pbx1 (pre B cell leukemia homeobox 1)
- Pglyrp1 (peptidoglycan recognition protein 1)
- Pglyrp2 (peptidoglycan recognition protein 2)
- Pglyrp3 (peptidoglycan recognition protein 3)
- Pglyrp4 (peptidoglycan recognition protein 4)
- Pibf1 (progesterone immunomodulatory binding factor 1)
- Prdm1 (PR domain containing 1, with ZNF domain)
- Prdx1 (peroxiredoxin 1)
- Ptpn22 (protein tyrosine phosphatase, non-receptor type 22 (lymphoid))
- Ptprc (protein tyrosine phosphatase receptor type C)
- Rab27a (RAB27A, member RAS oncogene family)
- Rabl3 (RAB, member RAS oncogene family-like 3)
- Rasgrp1 (RAS guanyl releasing protein 1)
- Rhbdd3 (rhomboid domain containing 3)
- Sh2d1a (SH2 domain containing 1A)
- Sh2d1b2 (SH2 domain containing 1B2)
- Slamf1 (signaling lymphocytic activation molecule family member 1)
- Slamf6 (SLAM family member 6)
- Slamf7 (SLAM family member 7)
- Sp3 (trans-acting transcription factor 3)
- Stat5a (signal transducer and activator of transcription 5A)
- Stat5b (signal transducer and activator of transcription 5B)
- Stx11 (syntaxin 11)
- Tcf3 (transcription factor 3)
- Ticam1 (TIR domain containing adaptor molecule 1)
- Tox (thymocyte selection-associated high mobility group box)
- Tusc2 (tumor suppressor 2, mitochondrial calcium regulator)
- Tyk2 (tyrosine kinase 2)
- Tyro3 (TYRO3 protein tyrosine kinase 3)
- Tyrobp (TYRO protein tyrosine kinase binding protein)
- Ulbp1 (UL16 binding protein 1)
- Unc13d (unc-13 homolog D)
- Vav1 (vav guanine nucleotide exchange factor 1)
- Zbtb1 (zinc finger and BTB domain containing 1)
- Zfp683 (zinc finger protein 683)
